# tic disorder

Organism: Homo sapiens
Source: Harmonizome dataset DISEASES Experimental Gene-Disease Association Evidence Scores
Set type: disease
Association: gene-disease associations by integrating evidence from experimental studies
Measurement: genetic association by data aggregation from genome-wide association and other genetic association studies

A specific developmental disorder that is characterized by the persistent presence of involuntary brief movements or sounds occuring intermittently and unpredictably out of a background of normal motor activity. (Human Disease Ontology, DOID_2769)

Genes (7):
- COL27A1 (collagen type XXVII alpha 1 chain)
- LINC00587 (long independently transcribed non-coding RNA 587)
- POLR3B (RNA polymerase III subunit B)
- PHEX (phosphate regulating endopeptidase X-linked)
- THSD7A (thrombospondin type 1 domain containing 7A)
- HDGFL1 (HDGF like 1)
- PICALM (phosphatidylinositol binding clathrin assembly protein)
